tissue morphogenesis
Sus scrofa, Gene Ontology annotations

The process in which the anatomical structures of a tissue are generated and organized.

Identifier: GO:0048729
Parent terms: is a anatomical structure morphogenesis; part of tissue development
Child terms with annotated genes: morphogenesis of an epithelium (158); optic vesicle morphogenesis (1); ectodermal digestive tract development (1); mesoderm morphogenesis (20); muscle tissue morphogenesis (33); Peyer's patch morphogenesis (2); ganglion morphogenesis (2); renal capsule morphogenesis (1); mesenchyme morphogenesis (20)
Aspect: biological process
Evidence codes: IEA electronic annotation

Genes annotated directly (3):
- DCHS1 (dachsous cadherin-related 1): involved in, IEA
- DCHS2 (dachsous cadherin-related 2): involved in, IEA
- TCAP (titin-cap): involved in, IEA

Further genes annotated to more specific terms (213):
ACTA1, ACTB, ACTG1, ADAM17, ADAMTS5, AHDC1, AIRE, APLNR, ARHGAP24, ARHGAP35, ARTN, ASB2, BMP10, BMP2, BMP4, BMP7, BRSK1, BTBD7, CCDC40, CD44, CDC42, CELSR1, COL4A1, COL5A1, CRB2,
CTNNB1, CTSH, CTSZ, DAG1, DDR1, DEAF1, DLL1, DLL4, DLX3, DNAAF1, DSC1, DSP, DVL1, DVL2, EDNRA, EFEMP2, ENG, EOMES, EPHA2, FGF1, FGF10, FLRT3, FOXC1, FOXD1, FOXF1,
FOXH1, FOXN1, FUZ, GATA3, GATA4, GATA5, GDF2, GDNF, GREB1, GREB1L, GREM1, HAND1, HBEGF, HES1, HES5, HEY2, HEYL, HMGA2, HOXA11, HS3ST3A1, HS3ST3B1, IFT54, IHH, INTU, IRX1,
IRX2, IRX3, ISL1, ITGA2, ITGA3, ITGA5, ITGA8, ITGB1, ITGB3, KDF1, KDM6B, KDR, KDSR, KIF26B, KRT10, KRT12, KRT15, KRT17, KRT19, KRT23, KRT24, KRT25, KRT26, KRT27, KRT28,
KRT32, KRT34, KRT35, KRT39, KRT40, KRT71, LAMA1, LGR4, LHX1, LIN7C, LOC100515166, LOC100516036, LOC100623387, LOC100737030, LOC106504268, LOC110255272, LOC110255312, LRP2, MED1, MEF2C, MESP1, MESP2, MET, MKS1, MMP12,
MMP14, MSGN1, MTHFD1L, MYBPC3, MYL3, MYLK, MYLK2, MYO9A, NKD1, NKX2-1, NKX2-5, NOTCH1, NPHP3, NRARP, NRP1, NRP2, OSR1, PAFAH1B1, PALS1, PAX2, PDCD10, PDPN, PERP, PHACTR4, PKD1,
PKD2, PKP2, PLET1, PLXNB2, POU4F1, PRICKLE1, PROX1, RALA, RASIP1, RET, RHBDF2, RHOA, ROBO2, S1PR1, SALL1, SCRIB, SEMA3E, SEMA4C, SFRP2, SH3BP1, SHOX2, SIX2, SIX3, SLIT2, SMAD2,
SMAD4, SMAD7, SMO, SNAI1, SOX10, SOX11, SOX17, SOX8, SOX9, SYNE4, TAF10, TBX18, TBX19, TBX20, TCF21, TGFB1, TGFB2, TGFBR1, TIE1, TIMELESS, TMEM59L, TNC, TNNC1, TNNI3, TNNT2,
TRAF6, VANGL2, VASP, VCL, VEGFA, WNK4, WNT10A, WNT11, WNT7A, WT1, ZDHHC7, ZFPM1, ZFPM2
